GO term: self proteolysis
Species: Arabidopsis thaliana
Database: Gene Ontology annotations
Description: The hydrolysis of proteins into smaller polypeptides and/or amino acids by cleavage of their own peptide bonds.
Identifier: GO:0097264
Synonyms: self-proteolysis
Parent terms: is a proteolysis
Aspect: biological process
Evidence codes: IDA direct assay

Genes annotated directly (1):
- DEK1 (calpain-type cysteine protease family): involved in, IDA PMID:18952779
